Phenotype: abnormal osteocyte canaliculus morphology
Species: Mus musculus
Database: Mouse Genome Informatics, Mammalian Phenotype annotations of single-gene genotypes
Description: any structural anomaly of the slender canals situated between the lacunae of ossified bone where osteocyte cytoplasmic (dendritic) processes reside; osteocyte canaliculi are used for exchange of nutrients and waste products through gap junctions
Identifier: MP:0030486
Synonyms: abnormal osteocyte canaliculi morphology
Parent terms: is a abnormal osteocyte lacunocanalicular system morphology

Genes whose perturbation gives this phenotype (3):
- Mbtps2 (membrane-bound transcription factor peptidase, site 2): Mbtps2<em1Sapo>/Mbtps2<+> PMID:37797712; Mbtps2<em2Sapo>/Mbtps2<+> PMID:37797712
- Dspp (dentin sialophosphoprotein): Dspp<tm1Kul>/Dspp<tm1Kul> PMID:22934831
- Dmp1 (dentin matrix protein 1): Dmp1<tm1Mis>/Dmp1<tm1Mis> PMID:18573980
